Organism: Schizosaccharomyces pombe
Source: PomBase single-locus phenotype annotations

Genes whose perturbation gives this phenotype (5):
- dcp2 (mRNA-decapping complex catalytic subunit Dcp2): dcp2+ (wild_type, Knockdown, microscopy) PMID:23319050
- edc3 (mRNA-decapping enhancer Edc3): edc3+ (wild_type, Overexpression, microscopy) PMID:23319050; edc3delta (deletion, microscopy) PMID:23319050
- exo2 (exonuclease II Exo2): exo2delta (deletion, microscopy) PMID:23319050
- pdc1 (protein pdc1): pdc1+ (wild_type, Overexpression, microscopy) PMID:23319050
- pdc2 (topoisomerase II-associated deadenylation-dependent mRNA-decapping factor): pdc2delta (deletion, cell growth assay) PMID:28031482

Phenotype: P-bodies present in increased numbers
A physical cellular phenotype observed in the vegetative growth phase of the life cycle in which cells contain more cytoplasmic mRNA processing bodies (P-bodies) than normal.
Identifier: FYPO:0001895
Synonyms: additional P-bodies present; cytoplasmic mRNA processing bodies present in increased numbers; extra P-bodies; increased P-body number; P bodies present in increased numbers; P-bodies present in greater numbers
Parent terms: is a abnormal subcellular component during vegetative growth
